VD10
Caenorhabditis elegans, WormBase anatomy annotations

Ventral cord motor neuron, innervates ventral body muscles, probably reciprocal inhibitor

Identifier: WBbt:0004591
Parent terms: is a ventral cord neuron; is a VD neuron

Genes expressed here (14):
- npr-1 (Neuropeptide receptor npr-1): WBPaper00005157
- unc-55 (Nuclear hormone receptor unc-55): WBPaper00041941
- lin-39 (Homeobox protein lin-39): WBPaper00059042; WBPaper00060123; WBPaper00062521
- ina-1 (Integrin alpha ina-1): WBPaper00057276
- dop-3 (Dopamine receptor 3): WBPaper00060815
- unc-47 (Vesicular GABA transporter): WBPaper00002911; WBPaper00003619; WBPaper00050266 | enriched, WBPaper00061651
- ced-10 (Ras-related protein ced-10): WBPaper00005004
- unc-30 (Homeobox domain-containing protein;Homeobox protein unc-30): WBPaper00060123 | enriched, WBPaper00061651
- unc-25 (Glutamate decarboxylase;Glutamate decarboxylase 1): WBPaper00003350; WBPaper00003619; WBPaper00050266; 1 more | enriched, WBPaper00061651
- mab-5 (Homeobox protein mab-5): WBPaper00060123; WBPaper00062521 | enriched, WBPaper00066550
- lin-41 (Protein lin-41): WBPaper00061922
- unc-46 (Lysosome-associated membrane glycoprotein 5): WBPaper00050266; WBPaper00060815 | enriched, WBPaper00061651; WBPaper00066550
- kin-20 (Casein kinase I isoform delta): WBPaper00059048
- flp-3 (TPLGTMRF-amide): WBPaper00060815

Genes expressed here: WBPaper00060123 (21):
- ceh-21 (Homeobox protein ceh-21)
- ceh-20 (Homeobox protein ceh-20)
- ceh-74 (Homeobox domain-containing protein)
- ceh-38 (Homeobox protein ceh-38;One cut domain family member)
- ceh-39 (Homeobox protein ceh-39)
- ceh-89 (Homeodomain-only protein)
- zag-1 (Zinc finger E-box-binding homeobox protein zag-1)
- ceh-48 (One cut domain family member)
- ceh-41 (Homeobox domain-containing protein)
- unc-62 (Homeobox protein unc-62)
- alr-1 (Homeobox ARX homolog alr-1)
- dve-1 (Homeobox protein dve-1)
- ceh-88 (Homeobox domain-containing protein)
- ceh-58 (Homeobox domain-containing protein)
- ceh-18 (Homeobox protein ceh-18;POU domain protein)
- ceh-82 (Homeobox domain-containing protein)
- ceh-44 (Homeobox protein cut-like ceh-44)
- ceh-100 (Homeobox domain-containing protein)
- nsy-7 (Transcription factor nsy-7)
- ceh-13 (Homeobox protein ceh-13)
- ceh-30 (Homeobox protein ceh-30)

Genes expressed here: enriched, WBPaper00061651 (65):
aat-3, C06E7.2, C46C2.2, cah-2, cebp-1, chdp-1, ctc-2, ctc-3, D1079.1, E04F6.10, ears-1, eat-6, F21D12.3, F28E10.1, F46A8.13, F54E12.2, F58F9.1, flp-15, glna-3, H14E04.3, hsp-70, ida-1, ilys-4, kcc-2, lntl-1,
M04F3.4, mab-9, madd-4, mua-3, nac-3, nlp-15, nlp-78, nssp-12, nssp-19, nssp-7, pck-1, pfn-1, R05D7.3, rilp-1, rskn-1, smvt-1, snb-1, spi-4, T05H10.1, T13A10.2, tent-5, tpan-1, tsp-7, ttr-39, twk-43,
twk-46, ubq-1, unc-115, unc-18, unc-70, unc-76, Y43F8B.2, Y53F4B.45, Y54E2A.10, Y64G10A.7, Y67D8C.9, zip-2, ZK121.2, ZK380.6, ZK54.3

Genes expressed here: enriched, WBPaper00061651; WBPaper00066550 (5):
- cle-1 (Collagen alpha-1(XVIII) chain;Endostatin domain-containing protein;Fibronectin type-III domain-containing protein)
- F14B8.5 (Prion-like-(Q/N-rich)-domain-bearing protein;Protein kinase domain-containing protein)
- oig-1 (Immunoglobulin domain-containing protein oig-1)
- T20B3.14 (Neuropeptide-Like Protein)
- W07E11.1 (glutamate synthase (NADH))

Genes expressed here: enriched, WBPaper00066550 (60):
21ur-12572, AH9.6, arrd-17, B0416.3, C08G9.1, C17H11.1, C56G2.4, dsh-1, F13D12.8, F13E9.11, F15G9.1, F18A11.5, F25B5.3, F26F12.8, F32B4.5, F36G3.2, F43C9.2, F46C5.4, F47F2.1, F55C12.4, fat-1, fbxc-53, gar-1, H38K22.9, hot-6,
hot-9, jac-1, K09F6.10, lars-2, lect-2, lep-5, lgc-12, lin-2, lin-45, mab-3, nlp-11, nlp-14, nlp-8, npr-29, plp-1, ptr-6, rps-20, ser-3, ser-7, sptf-2, spv-1, T01G1.2, T01G6.1, T10B5.4, T13H5.1,
T19C3.3, T19H5.4, T23F2.3, tns-1, ugtp-1, unc-77, W03G11.4, Y51H7C.3, ZK1320.13, zyx-1
